Rosa hybrid cultivar: curated Gene Ontology annotations
Source: UniProt-GOA
Evidence codes: EXP inferred from experiment; IDA direct assay; ISS sequence or structural similarity

cytoplasm (cellular component, GO:0005737)
- NUDIX1 (Geranyl diphosphate phosphohydrolase): located in, EXP PMID:26138978

membrane (cellular component, GO:0016020)
- H2DF87 (Acid beta-fructofuranosidase 1, vacuolar): located in, EXP PMID:27083698
- H2DF88 (Acid beta-fructofuranosidase 2, vacuolar): located in, EXP PMID:27083698

vacuolar lumen (cellular component, GO:0005775)
- H2DF87: located in, ISS

alcohol O-acetyltransferase activity (molecular function, GO:0004026)
- AAT1 (Acetyl CoA geraniol/citronellol acetyltransferase): enables, IDA PMID:12692346

beta-fructofuranosidase activity (molecular function, GO:0004564)
- H2DF87: enables, EXP PMID:22505690
- H2DF88: enables, EXP PMID:22505690

phenylacetaldehyde reductase activity (molecular function, GO:0102386)
- PAR (Phenylacetaldehyde reductase): enables, EXP PMID:20650544

phenylacetaldehyde synthase activity (molecular function, GO:1990055)
- PAAS (Phenylacetaldehyde synthase): enables, EXP PMID:16766535; enables, EXP PMID:17928708
